microtubule bundle formation
Schizosaccharomyces pombe, Gene Ontology annotations

A process that results in a parallel arrangement of microtubules.

Identifier: GO:0001578
Synonyms: microtubule bundling
Parent terms: is a microtubule cytoskeleton organization
Aspect: biological process
Evidence codes: IDA direct assay; IMP mutant phenotype; ISS sequence or structural similarity

Genes annotated directly (7):
- peg1 (CLASP family microtubule-associated protein): involved in, IMP (happens during mitotic prophase) PMID:31615768
- knk1 (AAA family ATPase): involved in, ISS
- dis1 (TOG/XMAP215 microtubule plus end tracking polymerase Dis1): involved in, IMP PMID:21151990
- mto2 (gamma tubulin complex linker Mto2): involved in, IMP (happens during mitotic interphase) PMID:15837798
- klp2 (kinesin-14 family minus-end directed microtubule motor Klp2): involved in, IDA PMID:19430466
- pkl1 (kinesin-14 family minus-end directed microtubule motor Pkl1): involved in, IDA PMID:8898367
- ase1 (antiparallel microtubule cross-linking factor Ase1): involved in, IMP (happens during mitotic interphase) PMID:15689489
